# positive regulation of vascular permeability

Organism: Homo sapiens
Source: Harmonizome dataset GO Biological Process Annotations 2025
Set type: biological process
Association: gene-biological process associations from curated gene annotations
Measurement: association by literature curation

Any process that increases the extent to which blood vessels can be pervaded by fluid. (Gene Ontology, GO_0043117)

Genes (13):
TJP1, TRPV4, VEGFB, FGFBP3, ANGPT1, OCLN, TGFB1, BMP6, PDE2A, TJP2, VEGFA, TJP3, PDE3A

Link: http://amigo.geneontology.org/amigo/term/GO:0043117
